Organism: Homo sapiens
Source: ChEA3 tissue library, lung
Content: genes co-expressed with the factor in samples of this tissue

Co-expressed genes (300):
RP11-234A1.1, NUDT17, ZNF791, RFX4, CTRC, ELMOD1, RP11-341N2.5, RP11-90H3.1, RPL31P12, PPATP1, SMIM31, CTD-2651B20.5, RPL34P31, NELFA, RPL10P5, MCM8, MAP3K13, RP11-157L3.11, DBR1, ATF7IP2, GRIN3B, TFAP4, SLC52A1, CYP4F8, ZNF630,
FLT3LG, KLHL20, AF111168.1, TRHDE, PRDM7, FAM27D1, SYCE1L, AC026248.1, LYPD5, FBXO16, IZUMO2, HPS1, MXD4, BBIP1, FBXO25, COX7C, RP11-77H9.1, CES4A, PIPOX, FAM161B, RP11-270M14.1, MS4A10, RP11-1016B18.1, ZNF99, PRSS27,
CMB9-22P13.1, BST1, ATAD5, ZNF764, RP11-310N16.1, TRPM1, RHOBTB3, CEACAM8, RASL10B, AC093642.5, ZNF567, ZGRF1, CASP16P, ADRA1A, RP11-390M11.1, FNBP1P1, PTP4A2, ADPRS, MMP24OS, ZNF257, LA16C-431H6.6, EBPL, SLC15A1, MAGI2, TTPA,
ACTL11P, TOMM7, FRMPD1, CD200, RFFL, RP11-791G16.2, FKBP14, FKTN, PRPF4, RPL23AP2, AC092933.4, HNRNPA1P67, ENY2, YBX1P3, PKNOX1, CHST12, VDAC1P4, RBMX2P3, DSTYK, ZSCAN22, CERS5, KLK2, TECPR1, TBX6, LCA5L,
JRK, ZNF850, ZNF114, ZDHHC4, CDON, LRRC49, RP5-859M6.1, ARID4A, RDH5, MTATP6P27, SCRG1, FAM229A, BNIPL, ZSCAN25, ZNF616, PDE7B, RP11-96C23.11, MRI1, IGHVII-28-2, ZRANB3, MRPL48, SPRYD7, TNPO3, ATP5MF, RP11-64B16.2,
CTD-2521M24.4, ZNF876P, ACSM2B, SEC14L6, RPAIN, CEP68, ZNF461, HDAC6, ZNF431, MPP4, LLNLF-191E4.2, SLC2A5, MOV10L1, AC111200.2, ZNF525, GDPD1, GS1-466O4.5, RP11-481K16.2, UNC45B, PCSK2, IGLVI-42, RP11-863N1.4, USP9YP17, GABBR2, RP11-485B17.12,
RP1-60G11.1, ZNF8, ZNF549, PLA2G4D, AC129778.2, TRAPPC2P3, IGLV3-31, AP000457.2, GNG5P1, RP11-358N4.5, TSEN15P3, RAB9AP1, RAB9AP3, RP11-359P18.6, RP11-541G7.4, RP11-108F14.1, ELOCP14, ELOCP7, RP11-552E4.4, RP11-373F14.1, RP11-586K12.5, TRBV5-2, RP11-25L5.2, RP11-1437A8.7, RP11-23E10.7,
IGHVIII-67-3, C2orf69P4, PNPLA4P1, RP11-401E14.3, FAM90A22, ELOCP5, RP11-109F19.1, RP11-32B5.4, RP11-5C23.4, GNG5P5, TRIAP1P1, RP11-160K17.1, TSPY16P, RP11-373F14.2, CTD-2526L21.2, RP4-655C5.7, RP11-483E23.10, MTND1P1, AC010086.5, USP9YP22, RP11-567B20.1, RP11-564H18.1, TSPY21P, OR7G15P, MTCO1P56,
RP11-441G8.1, USP9YP24, RP11-344N17.13, CH17-184J24.5, CTD-3216D2.4, AC005042.1, AC006499.9, AC008622.1, AC008641.1, AC011380.1, AC012363.1, AC015818.6, AC016734.1, AC018902.1, AC022210.1, AC026449.1, AC055866.1, AC063956.1, AC063956.2, AC069499.1, AC073130.2, AC104581.1, AC105009.1, AL049872.1, AL135842.1,
AL138751.1, AL158839.1, AL356135.1, AP001888.1, CH17-184J24.2, CH17-184J24.3, CH17-184J24.4, CH17-220P3.1, CH17-220P3.2, CH17-220P3.3, CR759815.1, CR847794.1, GU182354.3, GU182354.5, GU182358.3, IGHD1-1, IGHD1-14, IGHD1-20, IGHD1-26, IGHD1-7, IGHD1OR15-1A, IGHD1OR15-1B, IGHD2-21, IGHD4-11, IGHD4-17,
IGHD4-23, IGHD4-4, IGHD4OR15-4A, IGHD4OR15-4B, IGHD5-12, IGHD5-18, IGHD5-24, IGHD5-5, IGHD5OR15-5A, IGHD5OR15-5B, IGHD6-13, IGHD6-19, IGHD6-25, IGHD6-6, IGHD7-27, IGHVIII-22-2, NMTRS-TGA3-1, RP1-66C13.2, RP11-1437A8.2, RP11-145M9.2, RP11-147B8.3, RP11-157B13.10, RP11-23E10.5, RP11-324E6.8, RP11-453N3.7,
RP11-467N20.8, RP11-468N14.8, RP6-166C19.17, RP6-166C19.18, RP6-166C19.20, RP6-166C19.23, TRBD1, TRDD1, TRDD2, TRDD3, TRIM60P10Y, WI2-1043J20.1, IGHD2OR15-2A, IGHD2OR15-2B, DLGAP5P1, RP11-586K12.7, KRTAP9-10P, IGLVVII-41-1, RP11-435I10.6, RP11-1236K1.11, RP11-483E23.12, RP11-536P16.11, IGLVIV-53, HNRNPDLP3, RP5-1014O16.9

Transcription factor: ZNF90 (zinc finger protein 90)
